EOMES (eomesodermin)
Homo sapiens, TFLink, small- and large-scale evidence

Targets (3397):
TLE4, RPL32, ADCYAP1, POMGNT1, SEMA3F, PPIF, FIS1, PPP1CA, MECR, BFSP1, CASP9, GSR, GNB5, RAB1A, SOCS4, ST6GAL1, FAM81B, EGF, GPR108, EIF4G3, CCDC163, MICB, TIMM9, ZSCAN26, CALM1,
TSEN15, ORMDL3, PTDSS1, SEC22B, STAT1, ZSWIM5, SCAPER, DISP1, BRWD3, SOX6, RAI1, KLHL28, MUSK, GUK1, TBC1D9, NTAQ1, NFE2, AAMDC, GNAI1, UTS2B, PDE6D, PKDCC, ROR2, PRRC2C, RPS6KB1,
EML6, COL9A2, SEC11C, ETV4, NOL11, DIP2B, FBXO9, IFT88, BICRAL, RFLNA, IDH1, INTS3, ATG4C, SMAD2, SLC12A8, ALYREF, ANKRD11, RABGAP1, VCL, C9orf43, ARL14EP, CCER1, LARGE2, ARHGAP28, CALR3,
RXRG, PKD2, DYM, KLHL3, EI24, AHCY, AMOTL1, SPEF2, NEB, NR6A1, SRP54, TOMM40, NR5A2, SUPT7L, FLVCR2, ZNF582, DUSP10, MAPK1, NOC3L, CIMIP6, FGF8, SFRP5, BAG6, ACACA, ACLY,
TSLIG1, ZNF558, ABHD17A, PDE2A, TOMM20, TLR6, VDAC3, OLR1, ZMAT5, HMCN1, MTHFR, GNA13, CCDC150, COX4I1, PTCD2, TXNDC11, ADARB2, FZD4, TSSC4, TMEM167B, USP53, ZFHX2, LIMA1, CNOT9, PGM1,
MACROH2A1, RGS9, PNPLA3, LHX8, SMAD3, LRMDA, PKHD1L1, MYH7B, AFG3L2, PAX6, RIMS1, SACK1F, C5orf63, WDHD1, ARHGAP40, TOGARAM1, PIANP, CD36, MT-ND4, NUTM1, NBPF12, LIN28A, PRIM1, ALKAL2, C14orf39,
GGA3, RRBP1, SEPTIN7, OPRK1, MXI1, RPS29, SLC7A7, SLCO4C1, MED12L, SHE, TSPAN9, CD55, PLCXD1, MBNL3, PPP1R9B, BATF, PGM2, KIFC1, CCP110, PLEKHH3, ODF2L, CRAMP1, SKAP2, LTAP1, MYL6B,
PCNX3, RFC1, ZMYM4, MAGEB3, TMC8, EOGT, FOLR1, TAF12, CDH12, POU2AF1, NDC1, NR1H3, SCRN3, RBSN, SEPTIN12, SSU72, SHISAL2B, LMNB2, FBXL8, NDUFA7, DSCAML1, TET1, SALL2, SPRYD7, PDIA5,
MIA3, COQ10A, ENTPD3, BCL7C, MYRF, AHCYL2, MAD2L1BP, ADNP, ARL14, CNIH4, GRK6, RCCD1, PTP4A2, ANKRD28, SEL1L, RSBN1L, P2RX4, DCAF11, ESCO2, HIBADH, FEZ2, PRKAG3, ST18, SYNGR3, WDR74,
TASOR, PPP1R2C, THTPA, NR2F1, PGPEP1, IRF4, AKT2, SLC39A11, SNX1, STK25, AP1AR, ARV1, AAAS, RAB1B, ATP11A, CBLL1, LAPTM4B, PPIA, GPR183, NUP155, NBR1, SCYGR3, CLCNKB, FGFBP3, RDH10,
KLHL32, TTC7A, TNFRSF25, AP4M1, UBASH3B, IBTK, TRPM7, LMO7, GATA4, STK10, TNRC6B, DLL3, AP2B1, APCS, PAFAH2, ANK3, KMT2A, ZEB1, ZFHX4, ANKRD1, CCDC28A-AS1, ARHGAP21, ETFDH, NT5C3A, EEF1AKMT2,
SMARCD2, ZDHHC17, NSG1, DDX25, ZNF281, CLTRN, MFSD11, FKBPL, EEF1E1, C20orf96, DUSP6, ALPK2, EVX1, SLC6A4, SNRNP25, GOLGA1, UXS1, SGMS2, EPS8, UPF3B, DLEU1, GSTO1, TSKU, WDR55, BUB1B,
MAP2K6, DUSP4, PSMG1, FOXA3, PICALM, COL4A6, MASP2, MIB1, TBX3, BSPRY, MSI2, SAFB2, TCN2, FAM162A, KDM1B, SAMD4B, COL17A1, DROSHA, S100Z, LSM6, ST3GAL2, CRIPTO, STX18, SNAPC5, DDX18,
CNPY4, PSMG2, ZSCAN31, GCNT3, ZNF114, KLHL4, VDAC1, DENND2B, ING3, RHOF, CPNE8, MARVELD3, PCNP, ILF3, RBM20, GAD1, EPCAM, ZRANB2, KIF16B, LRRC8A, IRF2BP1, FRMD4B, SGK3, HOPX, EXOC1L,
DYNC1LI1, RABAC1, TECTA, TRIAP1, CA14, SP5, DYRK4, ARID3A, ZNF280C, DOK6, APOO, DDX17, KLHL8, IRF2, ARFGEF2, FBXW11, SMYD3, ITGA1, PRCP, FXYD7, EIF2AK1, PIK3CB, CEP63, BBS5, CLDN18,
TMEM79, PPP2R5B, C11orf71, PXN, GABRB3, ADCY6, TTK, SLC39A1, NSL1, ARHGAP15, HAS2, SHROOM3, STAT3, C10orf55, SLC4A1AP, PGM3, PRSS51, AHI1, CDK19, NPC1L1, DHX35, N4BP2L2, PBRM1, CRISPLD2, MTFR2,
ACSL4, AKAP19, SERPING1, PKNOX2, PSKH2, ARHGEF37, NRM, THAP9, ZIC1, TSC22D3, CAST, IFT74, CYP2R1, ADAMTSL1, SYCP2L, MCF2L2, NXPE1, RPS27A, PDSS2, MAPK6, CNTN4, SFTA2, OSGIN1, SH3PXD2B, HMGCS1,
EEF2K, S100A10, EXTL2, TLE2, PARP8, RDH14, RALBP1, RGS5, PPP1CB, KMT5C, CCDC107, MAPK10, CPOX, SEPTIN10, GIN1, ABI1, NFIX, UTP23, LINS1, NATD1, HYAL2, AK4, SLC25A12, AASS, GGH,
ZDHHC12, MIX23, TEFM, AKAP10, HEY2, PTCHD1, BNIP1, MAGED1, RAB11FIP4, UBE2F-SCLY, TAOK3, RESF1, ATOSA, LARP1, TSNAXIP1, GDAP2, SEMA3A, PCID2, AHCTF1, MED11, CHST6, TRIM59, CAPN10, ZEB2, GPBP1L1,
AP3B1, PAPOLA, KSR1, FGA, ADGRA1, RAB11A, LYSMD3, RAD23B, CDK13, ZNF227, UNC79, MAPK7, ERICH1, HROB, ZNF547, MCC, CSTF2, BANP, BRD2, CNOT11, PLAUR, ZNF775, TIMM23B, ZNF521, FAM86C1P,
FNBP1, SOX17, CENPU, ERP29, HEATR1, CHD3, ZNF140, PTRH2, GRB2, CCNC, CCBE1, ABCC5, RIPPLY1, EYA1, BRD10, ZNF254, TRMT13, CR2, BAIAP2, LOC100505841, OGA, NFYC, CUEDC1, KLK10, RMI1,
H3-3A, ZNF839, WNT3, DELEC1, USP38, SSR1, BRAF, GNL3L, EIPR1, FAR1, THSD7A, PFDN5, CKB, FASTKD1, RC3H1, RGMB, SOHLH2, VRK1, GINM1, HNRNPH1, ARHGEF17, FOXP4, C19orf44, PHOSPHO1, GREB1,
ARRDC3, IKZF2, ZNF653, HNMT, LRIG1, FBP1, PCGF1, ENTPD1, ABCA8, SERBP1, GGA1, DPPA4, PRTFDC1, ZNF608, SREK1, NOP10, USP37, CSRNP2, ZNF37A, LRRC52, ZUP1, FMN1, ZNF846, CITED1, TMC2,
UIMC1, PDZRN4, KCNJ8, TP53BP1, ZNF778, SPRED2, CAPN15, NUAK2, KCNJ5, ZSCAN12, CDCA7, GATA6, RPRML, CLNS1A, NUAK1, BCL2L14, EIF1B, SFTA3, BMP7, ZNF320, JRK, KMT2E, FZD8, COL5A1, MAP1B,
RHEB, ADIPOR2, ATM, PMCH, SPAG1, PLXDC1, ROBO1, ADAMTS6, COX15, STMN3, UGGT1, MSL1, CDH18, GJD4, RNF34, TATDN3, OIP5, DXO, NAP1L1, CHST15, ADORA2A, ZNHIT2, PGM2L1, ATR, MOK,
RBL1, DNMBP, C19orf85, MACIR, ATF7-NPFF, NPM2, EPB41L4A, CHM, SMIM22, TRAJ24, BPNT1, PRPF31, UTP11, HMGA2, EYA3, ELF1, ENY2, PDXDC1, PCNX1, CDK7, ADD3, USO1, ADORA1, EXTL3, CCDC59,
HDAC2, NFKBIZ, LIN9, SGK1, RPS6KA6, C7orf33, PABPC4, TLE1, KANSL1L, PELI1, MSRB3, TRIM67, ARPP19, SETDB1, UBE2E1, ANGPT2, ANO10, METTL25, PACC1, PDE4B, EPB41L2, ADAMTS9, SH2B3, EHMT1, DPP10,
PPM1H, SMG5, ZNF668, RGS8, DGKE, AMDHD1, MYADM, CDH10, VWA3A, CACNA1C, FGFR2, PDCD6, GLIS2, ALG8, IVNS1ABP, DRG2, SFRP2, DOCK8, NUFIP1, TBR1, C1orf105, ITPRID1, SULT6B1, PTMS, MAPRE2,
GSE1, CTNNA1, EHBP1, DNAI1, C5orf15, EDRF1, THEMIS, MTERF2, ETV5, GOSR2, EEF1A1, DCTN1, SASH1, IPPK, PHACTR4, ST6GALNAC3, RANGRF, ZNF821, FRMD6, HNRNPUL2-BSCL2, OCIAD1, IRAG1, BCAR3, CDH9, PDCD10,
CD164, POLQ, CUL2, TMC6, MLC1, VPS13A, PSCA, OBSL1, CYP1B1, LONP1, INHA, NIPSNAP3A, UBE2D2, RDX, RHOC, GABRP, UQCR10, SBNO1, DNM3, KLHL6, U2SURP, VWA5B1, CLTB, RBP7, IFT140,
ABT1, HMGB4, CXXC4, PANK1, IRAK4, MYOZ3, TTC3, PCDHGC4, OSBP2, ATF5, SF3B1, ZNF304, CCAR2, PGAP4, NKAIN2, ASPM, ZC3H10, ASRGL1, EVPL, MOCS2, SUSD4, OSGIN2, IL19, PRAG1, SERPINI1,
ORMDL2, GMEB1, HUS1, AMN1, SUMF1, DYNLT2, PFKFB2, SAMD11, ASXL2, C18orf21, FLAD1, POLG2, SLC34A2, BCL9, PALMD, SNU13, LMAN2, BTK, ATOSB, HYCC2, FAM135A, EMP1, DEDD, PMEPA1, PEX13,
KRTAP13-3, KBTBD2, CEP170, KCNF1, SLC25A36, TBL1XR1, H4C1, AKIRIN1, MRPS14, ZNF516, PHF13, WHR1, ORC4, MS4A4A, NRG3, L3HYPDH, APLNR, CDC27, ETV3, FNIP2, SMPD3, AP1G1, GDF15, IDH3B, PDE1B,
NCOA1, PAXBP1, PRSS1, KLHDC4, POLE3, TSC1, FLACC1, SIGLECL1, PRKAG2, EGFR, PIP5KL1, SUCLA2, DAOA, FUT8, SDCCAG8, INTS10, GNS, PDE8A, MYO18A, PTCD3, EHBP1L1, STXBP3, BCLAF1, SGCZ, DFFA,
ZNF708, SSB, GCK, PLK3, CAMLG, WFDC2, FOXJ3, CD244, ZNF581, DKC1, MRPS16, CCDC90B, LGI2, CFTR, PEBP1, PPA1, GMDS, FAM13C, MAPKAPK5, RTN4R, DPY19L3, ADAM19, CFAP61, BDH1, CHMP1B,
STOML2, ZNF33A, DNAJC10, TMEM9, GPR55, TMEM164, REL, PTMA, EIF4A2, JDP2, CTBS, DNAJC25, TIMM22, WWC3, NXPH4, TNS4, FOS, PELO, FTO, GABBR1, OTULIN, IER2, HOXA2, GHRL, STAT6,
SLC29A2, PRELID2, DPP4, VARS2, ACKR3, NAA80, UNK, CAPRIN1, PRELID3A, PNP, NAALADL2, SLC39A6, LIPM, CALCRL, ATOH1, YPEL2, DHTKD1, BORCS6, ZNF225, ZNF217, PSMC2, HERC4, ZNF474, DACT1, MYC,
HADHB, SRPK2, ALDH18A1, FAXDC2, NAV2, IRS1, HNRNPUL2, ASB7, C17orf67, ARG1, HDAC5, DKK4, PEX26, RUFY1, PPP4R3B, CHN2, PTBP2, GHR, BRI3, AP2M1, BUB1, PTCH1, DIAPH3, CCDC28A, AJAP1,
ANLN, LPGAT1, UBR2, TMEM109, ARHGAP25, SNRPD3, MAN2C1, RCOR2, RDH13, NUDCD1, DESI2, STAU2, SARNP, CALCOCO1, CCDC38, HDAC9, RIMKLB, PCED1B, COMMD2, CCDC169, NACC1, NCAM1, MSRA, SPATA46, PPP6R1,
POLR1H, COG3, LMNTD1, ZNF280D, ZCCHC8, UPF2, SPG7, PRICKLE1, KCNK1, CABP1, CLHC1, MACC1, PSMB5, SLC38A6, GADD45G, CIC, CNOT7, PDZRN3, TOR1AIP1, SKA3, DST, ZNF215, RBM48, GTF3C4, PROM1,
SH2B1, SGIP1, PRRT4, MATN3, KAT7, AMOTL2, LCE3E, DPYD, CRADD, AVEN, CSNK1E, TMCC3, SUGCT, SELENOM, PITHD1, NTPCR, NR3C1, CIRSR, RAD52, BBIP1, PARK7, SLC45A4, PRDM10, IQCB1, SRSF12,
NF2, TRIB1, SNAP23, DYRK3, CIP2A, MARCHF6, ADAR, CCNI, ARHGEF26, CLDN4, SECISBP2, TTC19, TCF12, PLAGL1, NUS1, TMEM38B, CRYZL1, ZFP90, CORO7, ATP6V1G2, PCDHAC1, ZBED5, CYB5D2, LARP4, ZNF277,
KLK11, ACVR2B, MYOM1, TNFRSF19, NAPEPLD, UEVLD, MYBPHL, ADGRF4, CACNA1D, SET, FBN2, TMTC3, ANKRD7, RPL17, NRXN2, POMT2, RCE1, SLC38A1, MRPL50, RUNX1T1, HEXIM2, TBC1D4, FAM222B, HMOX2, YTHDF2,
ZWILCH, POLR3K, TRDN, EXOSC3, XPO1, ZDHHC13, HTRA2, RAD51, IMPG2, SYNPO2, GUSB, CLASP1, MAN1C1, NME6, RBBP5, NDUFA5, CFLAR, IFT57, TMEM170B, CDH2, DPAGT1, ORC2, PANK4, TANGO6, CRTC2,
LYSMD1, WNT3A, GPA33, EMC1, NEK8, TTC9C, SATB2, NUTF2, PHOX2B, RNF43, ADAM28, UQCRC2, C22orf31, DDX5, RAB2B, MIXL1, KMO, MIA, MPPE1, EDN1, SMARCD3, VTN, DCAF13, SERPINE2, FRAT1,
STAG2, GABARAP, GM2A, RIMS2, HELZ, MAP1LC3B, PHYHD1, INO80C, RXRA, DHX30, FAM89A, RTEL1, IL18R1, SIRT4, TRAPPC14, ASH2L, CNTNAP5, ZNF74, ZFYVE1, FAM177A1, ZBTB37, SIDT2, RPRD2, EIF2S1, PRMT1,
ELOC, SV2B, RBMS3, CDKL1, U2AF2, CCDC182, TBX4, ALKBH5, CCDC85A, ANKRD46, MLF1, ACSF3, OTUB1, DOC2A, YARS2, TNPO2, ZNF646, RGMA, CSTF3, CRCP, NFKBIB, DYNC1I2, C2orf92, EVA1C, ZNF423,
SNX17, ITGAM, NFX1, RIPK2, USP43, ABHD16A, DTNA, ERMP1, FOSL2, ORC1, GNL1, LAMP3, HEXIM1, HMBOX1, PTPA, TOMM34, RPUSD2, SPINK5, INSYN2B, PHYHIP, FLCN, PTGDS, PTPRG, SUOX, STMN1,
SOX10, PTDSS2, SMARCAL1, TLN1, ARRB1, IQCE, FRS3, SCAND1, VMP1, LRP10, UBC, NEK2, TMX3, CUTC, KRT19, RAB5IF, CDH26, USP49, KCNJ5-AS1, GPBP1, ELL, RNF7, RALGAPA1, PPCDC, SEPHS1,
UQCRH, RBM34, KCP, ESYT1, MED12, TRMT112, BOLA1, EGLN3, PPP2R2B, LIN54, LSM8, H1-0, CREM, XYLT1, NCBP3, ACTMAP, GZMH, GYG1, GMPR2, CAPN2, BCAT2, PAK1, ZSCAN30, NIPAL3, ADPRH,
SLC35A2, FAM20A, NCLN, C1orf159, NEDD8, BMPER, ATP5MC2, PWP1, TRAJ59, PRSS2, TCP11L2, UTS2, DBF4B, STK4, DIAPH1, DOCK2, TLE3, DYNC1H1, GDF3, FBXO16, RAD51AP1, CYP8B1, PNKD, UTP25, DYRK2,
RPL23A, SYNPR, JAKMIP2, YOD1, TUBG2, ATG2A, FBXO38, SNAPC3, PTPRK, TMC1, GNL3, TOM1L1, RPL4, MRPS7, BTBD10, NPPB, ADD1, ZNF19, BBS12, ADAP2, MDM2, NCKAP5L, ARHGAP5, NBEA, KYAT1,
H2AC12, ZNF250, EIF2AK4, MYRFL, PTPRO, KLHDC2, DUSP29, ZNF385A, CD8A, RNF180, ABR, PPP3CA, CILP, KCNIP4, GCNT2, CCDC141, ADAMTS1, RANBP10, FAM120B, MYDGF, TAF2, PBX1, CDKN1B, ETV1, RNF19A,
IDE, TMBIM1, CYP26A1, SRSF3, SPRY2, ALOXE3, AHCYL1, CFDP1, IFT122, STK32A, L1TD1, OPN5, ACSL3, TSPEAR, SIRT6, CCDC192, MGST1, MAP3K3, ARHGEF9, ZNF629, SEPTIN9, KIAA0586, ACCS, MDH1, FAM185A,
DCPH1, FTL, HSPA13, SLC7A13, CCDC33, MMP26, CORO1C, GLUL, TM2D3, CABLES1, FBXO48, TACC1, P2RY10, CAMK2D, FAM107B, TCEANC2, CTF1, NEDD8-MDP1, RPL17-C18orf32, C12orf42, SELENOW, ZNF229, LPAR4, TCF7L1, TRAJ25,
ZNF28, CDKL5, CPAP, DGKD, ESCO1, GAB1, GID4, YLPM1, CDC42SE1, PRKD2, ALDOA, ALG10, GFRA3, FBXL20, TOE1, IFRD2, DCAF6, ABCD4, LRCH3, STEEP1, KCNJ10, ITSN1, PGBD4, GRB10, LIPH,
MRPL1, POU4F1, RAB6A, CTNND1, MTNR1A, CRPPA, COL1A2, TNFRSF11B, CBX3, LGALSL, AHSA2P, SF3B5, STX16, EPSTI1, DUSP5, POMT1, PLEKHJ1, FRS2, ADGRF2P, ELL3, PDP2, ARHGEF16, DYNLL1, DPYSL2, BRPF1,
PNKP, LRRC7, INO80, TOM1, CCDC97, BCO1, C5AR1, TSPAN18, SHBG, PSMD4, C12orf43, APLF, PPP1R12B, NTS, EXT1, DKK3, TBC1D8B, MDM4, COBLL1, FAM193B, MYL4, NELFE, EP400P1, ARPC5, SF3A2,
DNAJC25-GNG10, PPFIBP1, STRA6, LIX1, GTF2H4, VPS53, TBL1X, ARMC2, DCUN1D4, SPARC, INTS9, ADGRL3, TNC, PARD3, ZBTB42, REPIN1, EIF3D, VRTN, ZNF805, SVIL, ERC2, HIBCH, TEAD4, TTC23, TMEM116,
ZCCHC12, RFFL, TRAPPC9, HNRNPD, MT-ND1, TBC1D23, DNAH12, ISY1, CRHR2, OLFML1, CPVL, CASC3, FBXO36, NRIP1, SLC16A3, CYP2C18, SCGB3A2, NAGLU, VPS37B, SIRT2, CCDC6, SEMA3E, CELF6, WDPCP, ZNF425,
NSMCE4A, IL5RA, MCTS1, NDNF, TP53TG5, ANXA2, NTHL1, AP5M1, ATP23, C10orf71, PPFIBP2, HEMK2, POLG, ECT2, NCOA3, CEP85L, HMGB1, TTC21B, NEURL4, SFT2D1, KNTC1, GYPB, IL5, HYLS1, HDGF,
FGF17, ENC1, TSPAN12, TMEM183A, ATP5PD, SORBS2, TRBV30, PLEKHA5, AXIN1, UQCC6, PALLD, SMIM14, SLIT3, RO60, TRAF4, SYNRG, RSBN1, KBTBD6, HABP2, CYBC1, ZFYVE26, IWS1, CADPS2, GLT8D2, EIF3F,
ATP2B1, CADPS, ZNF749, KBTBD7, FMC1, UCK2, MBD5, PRR4, RPGRIP1L, TEAD1, SPECC1L, HNRNPA2B1, RBM25, SMC3, STAMBP, C11orf16, KIT, TMEM74B, CDH23, PCDHAC2, PUM2, ZNF219, SLC4A2, MEIS1, GPR78,
PAM, TCEA2, HSPA12A, PLAC9, SNRPA, ERICH3, STPG1, USP34, HINT3, CFAP20, ZNF684, GALT, DCAKD, TMTC2, TOX4, ZIC2, ZBTB18, AP2S1, BNC2, POLR2E, ELL2, HADHA, RPS12, TMEM242, FLVCR1,
CD226, FRYL, SH3GL1, POLA1, UBR5, KCTD10, PHLDB1, CEP350, LMX1A, TFAP2A, CNTLN, UBAP2L, ATP5PO, AKTIP, SPRED1, GET1, RARA, MUC7, TTF1, PAIP2, MIGA1, FASTKD5, SNORC, EIF2B4, PACRG,
RASL10B, RNF139, RAB34, SNTA1, LAMB1, LZIC, NT5DC1, TESC, SLC25A37, B4GALT3, SEC16B, IGF2BP3, GTPBP8, TOMM70, DNAJC2, LLPH, MYCBP2, SLC17A5, RPS14, TOMM7, SNRNP70, EOMES, YAP1, KRTAP3-1, CNOT10,
TPCN1, COTL1, TM4SF18, MINDY2, CAPN14, IFRD1, ECHDC1, PEX10, VPS41, VIPAS39, EHF, PA2G4, TOR2A, EFCAB6, RBM7, ABCF2, MS4A3, IFI16, FLNB, COASY, PDE11A, FLOT1, SLU7, TUBD1, ATP8B4,
TMEM135, AAMP, POLR1F, NHERF1, RPL36, MRPL24, ADAM29, FERRY3, SALL1, DERA, UBR7, UFSP2, CHRAC1, NR2C2, DLC1, POLR3D, EHD2, PGAP3, MED15, RHBDD2, KIAA2012, CIBAR1, RAD1, HDAC7, RPN2,
SQSTM1, EAF2, SLC38A8, TAF1D, MICOS13, SAMD3, POLR3H, VTA1, PROB1, LNP1, DCAF5, NOL8, PAWR, EIF4G2, CPNE6, NDUFA2, DNAJC16, MAP1LC3B2, FAM234B, ANP32B, IGF1R, COPB1, PPIP5K2, KAT14, COPS7B,
ZNF81, ADGRG1, SCN4B, TP53, MAS1, ATP6AP2, PER2, TGIF1, SRSF2, PSMD1, LRP6, ATP13A3, HNRNPLL, DHRS13, GNAZ, HACD2, POM121C, PDK1, FPGS, APOL2, CIAO2A, ETNK1, COX7C, PSMD3, ZNF416,
APPL2, SAT2, ARHGAP18, CRACR2A, GPR156, ACAT2, BOD1, GARIN1B, ZKSCAN5, TRIM37, SEPTIN4, SLC35D1, OR14A2, ZFAND6, SETDB2, POLR2A, ZNF169, TYW1, CBX5, UTRN, DCLK1, SCNN1A, BLACE, SP7, CD4,
FGFRL1, USP3, ARL4D, THBD, TBC1D25, ROCK1, TBC1D19, MAT2B, CCDC102B, SCN2A, SMOX, GNB1, ADAMTS3, RNF125, ABCF1, RFTN1, PLCG1, NFATC4, MYOG, NKD1, MYO16, HEATR6, ALG14, CEP104, RPS3,
MAT2A, PDCD2L, CEP295, LEMD2, UNC80, ZNF436, REST, SHC1, HNRNPUL1, BRD7, WBP2, PTPN9, CUX1, IMPA2, E2F5, ADAT1, WNT5B, KIRREL3, HYKK, CALM3, SF3A3, PEAK1, TZMP1, SEL1L2, SEMA3C,
ANO1, ATIC, USPL1, KIF11, PPIH, GRIP2, ARMC1, POLR2M, HLCS, CDV3, TRAJ56, DHX33, AGR2, LIMCH1, EMCN, UBL7, LRPPRC, VWF, GBA1, DCLRE1B, TRA2B, CEL, HSPH1, STATH, RFPL2,
BAZ1A, ACTN1, VIRMA, E2F6, HHAT, CDIN1, PRKAR1A, TMSB10, RPL37, PHC1, MIR9-1HG, H1-2, ALS2, VIM, IQGAP2, CYREN, AP1S2, BMP2K, TNFAIP1, POLR1G, SEC14L1, JMJD1C, IL7R, ATAD2, CARHSP1,
PRDM8, ANAPC1, LMO3, FANCA, NMRAL1, MTMR4, FAM222A, COL9A3, PSMF1, CHCHD6, AMPD3, PPP1R12A, HCFC1R1, UBE2Q1, SLC16A5, CITED4, WLS, NSUN3, CACNA1A, ING4, TIMM44, HARS1, LENG8, GPALPP1, GSK3A,
RETSAT, TIPIN, DOCK11, KCTD20, CBX1, SIPA1L3, SLC22A11, WDR37, CCDC93, SRSF9, GTPBP2, HTR5A, RPL5, STX17, PPFIA4, ODF4, INVS, ZNF785, FOXP1, CENPT, STX16-NPEPL1, PRMT9, RPL39L, C1orf226, ZNF609,
MEF2A, AOAH, DPPA3, PIGM, TMEM100, CCL2, IPO7, LEMD3, IGDCC3, TTLL13, SMIM13, BBX, SLMAP, RALGAPB, PHF1, TXK, SEMG1, SCYGR4, TMEM69, COPB2, ICA1, SMCR8, TXNRD2, CERS2, JRKL,
PCDH15, FOXG1, RBBP4, OSBPL8, TATDN1, SLC25A16, VPS37A, ALDH1A2, MARK2, PKM, ZFP36L1, RSF1, DNAH9, PAFAH1B1, SREBF2, ZNF202, PIK3C2B, FBXO30, DPY19L1, KIAA0930, C5orf58, DGAT2, MARCHF8, FOXA2, TMEM92,
FSHR, EIF2B5, SH3RF2, CWC25, SLC3A2, TBCC, THAP1, ACSS3, TSPAN11, BLOC1S6, ZC3H15, PPP1R16B, PPP1R37, TTBK1, CLCC1, SYMPK, PBX3, ADCY3, TAF5L, NSMCE1, TMEM245, DDX54, PSME3IP1, MED21, RHOH,
KCNA1, RPIA, KAT2B, LRIG2, MBOAT2, RAD18, BAMBI, SLC39A14, LSM14B, SNTN, NLRC5, PLEKHA7, C15orf61, IK, PHF23, UBE2H, FAN1, CLDND1, LGALS12, WDR87, HMGN1, KEL, ANKRD27, TRPV3, DTWD2,
NUMB, MGME1, ZNF337, TLR1, TBPL1, CEP120, KPNA6, SYT7, TRMT9B, NID2, NEDD4L, PIPOX, MATCAP2, BLTP1, PROZ, CTNND2, ZNF260, NDUFAF5, KCNRG, STX4, TRAPPC3, CYB561A3, RAB11FIP1, KPNB1, RRM1,
TRAJ26, ACIN1, TFAP4, PTPN21, HAX1, MGST2, PAX2, PPP1R16A, RTEL1-TNFRSF6B, CNKSR3, BPIFA1, SYT1, RASGRP3, BRSK1, MRPS23, SLC12A1, ZNF358, TRAPPC2, TCF7L2, GARS1, SOWAHC, FAM124A, CEP95, DNAAF4, LDLR,
STK31, AMFR, CCDC82, GUCD1, AGRN, GPC2, UBQLN4, ZSWIM4, CERKL, STIM2, RAB33B, ATXN2L, CSF3R, DENND4A, SGCB, CTDSP2, OCEL1, RBPMS, AIFM1, AFF3, UBL3, SEMA5B, BICRA, TP53INP1, ATP6V1G2-DDX39B,
FSTL5, FARP2, PIM1, ESS2, PLSCR4, MRPL11, NFASC, FAM53B, TFCP2, GOT1L1, SOWAHB, ELP2, CHMP4B, LTBP4, ACOX3, ETS2, SPDL1, GRAMD2B, CLK2, PIM2, HSD17B12, CEP83, TBC1D31, GALNT11, IGSF11,
C9orf72, NUP107, WDR36, ARID1A, TNFRSF10B, NTMT2, MRPS15, TMEM11, PREX1, SNX27, NMB, MARCHF7, PROKR1, NUBPL, DFFB, IGF2R, ANKFY1, PIK3R2, SIPA1L2, TSC2, RPL38, TMEM260, YARS1, NDUFB3, KICS2,
TIMP4, ATP5F1A, SLC25A32, TP53I13, CDC50A, SSBP3, CYP2C8, ZBTB40, PTPN4, PCSK5, AOC2, PIK3C2A, OR51M1, SYT2, DNAJC27, HYI, FADS2, CCNG1, TMEM208, LIN37, CKS1B, RASSF6, KCNQ2, BSCL2, ATP6V1D,
ZNF678, SASS6, COPS7A, ATP6V0D2, CALM2, TMEM106B, SOCS2, AP4E1, NQO2, EXPH5, TRABD2A, RBP1, DHX32, GAP43, FNDC3B, GATM, ZFYVE19, PKMYT1, RAB29, HLA-DQA1, SPACA9, SLC10A4, CPT1A, TTI2, POLE,
KRR1, GLG1, NUP43, NXPE3, PLD1, CAV1, SLC4A10, SPOCK3, LEFTY1, PDHB, COPS4, SH2D4B, VILL, H3C1, CACTIN, LMTK3, SLC2A12, NR1D2, DAZAP1, CYP11A1, CATSPERD, SLC9A8, NR2E1, FBXL9P, SIK3,
TMEM123, FBXL13, HELQ, MDC1, NUP214, CLUL1, DNAH7, CENPF, RYR3, SMARCAD1, IDO1, THEM4, HIF1A, CNDP2, C19orf53, DUSP28, CTIF, PLEKHG3, ASIC2, RBPJ, NFIA, RPS26, MR1, PDZK1, CCDC15,
TRMT1, ANXA6, ATP1B3, PIEZO2, RHBDD1, PLEKHG2, ZCCHC3, VSTM5, ELAPOR2, CNP, LRTM1, ZSCAN22, MFAP4, CDK18, NMT1, ZFAND5, ANKDD1B, ASXL1, LARP6, ABLIM1, CFAP97, GALNT16, LRRC4C, TMEM59, DYNC2I1,
PRDM9, TMEM72, RPL18A, CA2, JADE2, CTSF, ZDHHC14, OSBPL1A, PRLR, POT1, NTNG2, EGFLAM, STEAP2, SLC25A23, POM121L2, HAPSTR1, G3BP2, WWTR1, KDM2A, MN1, ANXA4, GIPR, CHD2, RFXAP, SUSD1,
WDR43, DDIAS, RPS6KB2, VAMP2, ASAP3, CLEC16A, RALB, FMOD, IL2, LRIT3, MID1, CEP41, TMEM70, RPS17, FDPS, TRADD, STAP2, DNAJC17, YTHDC1, SLX9, FANCI, VSIG1, CS, MTOR, ALG10B,
PIKFYVE, SPINT2, HLTF, RNPEP, DNAJB2, SRRT, TRAK2, EMX1, TAF4B, COG1, CEP55, CCDC146, MEMO1, GLI2, KDM3A, TM9SF4, ACTG1, PRKCE, IFNG, TOMM22, SPATA4, CST6, RMND1, PODXL, ELOA,
KLF7, IMPG1, CCDC175, TMED3, MNMIP1, CACYBP, ZNF394, TRAK1, TMEM33, CCDC194, SP9, LTA4H, ERVK3-1, KDM5A, ERBB4, ZDBF2, CALD1, NAPA, ARHGAP26, PCM1, ID2, PSD3, ESF1, TBX22, RNF216,
ERCC1, DZIP3, CDKL2, CALU, STK40, PIGF, ALDOC, PRKRIP1, MACROD2, PANK3, THYN1, MTR, OR1J2, MRPL12, KLF6, GOLM1, MIOS, CPD, CCNG2, ATF7, KCTD8, ZDHHC22, CCN6, POLDIP3, ATPAF2,
SNAI3, EFCAB14, HSP90B1, TMEM200B, FOXC1, PIP5K1B, JADE3, ESRRG, PLCB1, MBD2, FGFR4, ZNFX1, NTAN1, ZNF223, BZW1, FAM117A, NDEL1, AATF, CTXN2, RPS13, ZNF706, EFL1, FOXB1, PGS1, CDK12,
RABEP2, TNRC18, POLB, LEF1, MYO5C, KANSL1, BBOX1, CLDN11, TCEA3, CDK4, TBC1D8, CHMP5, KDSR, MNT, FBLN1, NR0B2, TBK1, ERP44, ESRRB, SYAP1, NSD3, RBBP6, AFDN, YES1, CYB5R4,
ANAPC5, KRABD3, HSD17B4, ZCCHC17, CFAP99, KANK2, NUSAP1, ARHGAP32, SH3BP5, SFRP1, FAM3A, TNP1, NDUFS4, UTP3, TMEM14B, PROSER2, MAP4K3, NEFM, ERCC5, GALP, ABTB2, SH3BP4, HSD17B6, PNPLA6, PRKN,
WNT2B, TLCD1, CHSY1, TLCD3B, YAE1, ELP3, CNTNAP2, CMSS1, CPNE4, CISD1, IFT20, TCF4, CUL3, GRM3, KIAA0319, FAM149A, TRIM39, CRX, GSN, SRSF11, NUMBL, CREB3, DMD, GZMK, MSI1,
SEMA6A, HS2ST1, POGZ, FBXO31, ZNF232, STT3A, FADS1, IL23R, WEE1, ODAD2, NEBL, CUL4B, HNRNPK, MAML3, AFP, NFKBIA, ALKBH3, HCFC2, NDRG2, DUS3L, CEBPG, SHISA5, ZNF589, CAMKMT, GLRA3,
SPATA2, STN1, AUTS2, ZNF616, VWA8, BMP5, SLAMF8, DSP, PRCC, ARIH1, GATB, CCDC50, POLR3A, MTUS1, MTF2, TMEM126B, EDEM3, NXN, CFAP92, DMBT1, QSER1, ZFYVE28, VAMP4, RAB5C, ATG3,
CMAS, CD9, AHSA1, WBP4, MAGI2, ZMPSTE24, PUS10, ACAD8, LASP1, GALNT12, ZC3H14, GPHN, SUGT1, KIF9, PRPS2, PSMD9, ZNF462, PPM1K, FIGNL1, FZD2, PPIL4, CEP162, MAP2K5, LARP7, TPRX1,
AKIRIN2, LRFN4, ECD, P4HB, RAB30, MAP3K12, TRMT1L, NUP88, PDGFRA, CFAP90, NANOG, MICALL1, RNF220, SLC30A7, BBC3, IFT38, CYTH1, PHF12, SNX19, ST8SIA1, FAM110A, IGF2BP2, LNPEP, RPS27, SREK1IP1,
LAMTOR2, CEP128, ELF3, HLA-DMA, HMG20A, ISL1, FXR1, RNF111, BTF3, IQGAP3, NUF2, APOM, SPIRE1, SCAP, PDE4D, TOGARAM2, KIFBP, SKIC2, ZIC5, RPTOR, CNGA4, OLAH, SHB, ASDURF, XPO6,
SPRR3, S100A16, NDUFB9, VWA5A, SDC2, CACFD1, MAGI1, FAM186A, CREB3L4, CLIP4, HSD11B1L, ICAM4, BOD1L1, SWT1, ALPG, CDC42EP3, CLVS2, MCM7, CLCN3, RAD51AP2, IGSF3, ERGIC2, EMC7, CCN2, ARHGEF28,
BPTF, ZC4H2, STRN3, MYLK3, PKP4, ITPR1, STXBP5L, NMRK2, BCAT1, REG1B, STMP1, GSDME, MYBPC1, UBE2F, DZANK1, MAP3K4, PLPPR1, ALDH3A2, PPP2R1A, STAM, TENM2, EYS, CRABP2, KRT8, VOPP1,
ROR1, ARPP21, CHAF1A, SERINC1, FKBP1B, GDPD3, MYH9, CYP27B1, DDA1, RASGEF1A, ZNF566, HEPH, SHQ1, PDGFRB, IGF2BP1, NXF1, MND1, CEP290, CEP135, LCA5L, DNAJC6, SMCHD1, ZNF197, TCEAL8, ZBTB35,
RCN1, CIROP, KLF8, ERMARD, DUT, CSNK1A1, PRR3, SH3BGR, NRP2, DAAM1, MUTYH, DDX60L, C8orf58, ESR2, CFAP74, ARHGEF4, CNIH3, ACBD5, NIPAL1, VPS51, SPART, BNIP3L, PEX1, CTSK, MEPCE,
CD2BP2, CEP112, ZNF221, CDRT4, NPAT, PLBD1, PLAU, RITA1, COQ5, HESX1, DCTD, PPP1R11, FBXL19, MYF5, APOA2, CEACAM1, TMEM67, ZNF688, WWC2, BUD23, TMEM254, KLF15, DKK1, FRMD3, RPA3,
TRAF7, MICAL2, ZNF3, RHOBTB3, ZBTB4, RWDD3, MTMR14, NBL1, TIPE3, RAPGEF5, ATG101, USP2, GMFB, ERBB2, P2RX6, ZFAND2A, BHLHE41, GAL3ST4, TRAPPC12, LHFPL2, AFF1, COL4A5, H2BC21, CYLC2, FXR2,
CER1, C2orf42, MMRN2, PDE4C, LIPC, MIEF1, ARID2, ZNF644, USP32, STAU1, OTX2, ATL2, DNAJB12, TNFAIP3, HHEX, NEDD1, FEM1A, FNBP1L, ARHGAP31, MAP3K11, ATG13, LPXN, TRAJ49, STAG3, SHOC2,
MRPS18C, RPL27, CCNE2, GTF2A2, SLCO1A2, CHUK, TRAC, STXBP2, GPX3, TRIM56, PPP1R15A, GATC, ATP6V0E2, ALKBH2, PSMC4, LGR5, CILP2, NUP54, C22orf46P, NUP58, CUEDC2, ARHGEF15, HNRNPH3, RAI14, FGD4,
SLC2A3, SH3BP5L, CCNL1, UCHL5, ACP2, RBM45, CLIC5, ID1, SEC14L5, CHL1, DDX47, WNK1, TBCK, RARB, GSTM4, MIOX, ACTN4, RBM5, FOXH1, MECOM, ANKRD13A, SELENOP, TCHP, RSPO4, TLE5,
ERLIN2, PUM1, MARCKS, CDHR3, SNX24, HBP1, ACVR1, ZNF148, PBX2, C10orf90, SOSTDC1, RAP1A, PDLIM1, GGNBP2, TOB2, CHST11, GNG10, SNX5, SERTAD2, RNF213, CCDC117, MYO1A, B3GNT5, DOK4, ERAP2,
RPAIN, TFPT, PABPN1, RPS9, LPCAT4, LYPLAL1, NRP1, PITX2, API5, H2AZ1, PTGES3, NLN, MCCC1, SLC25A45, TDH, GPATCH2L, PLAC8, PRTG, TTC9, NRL, PPA2, PTPN2, SIRPA, SLC18B1, BMF,
USP48, MLYCD, LARS1, TWSG1, MCF2L, KDM6A, MTAP, CDA, GARNL3, PGA3, NLE1, ARMC5, NOS3, MET, EOLA1, ZNF664, PDE7A, MTFR1L, MIER1, LDB1, GMFG, VPS37D, UBE2B, PIGK, KIF26B,
CCSER1, CYB561D2, PPP6C, TPT1, PLEKHS1, LSM5, ZSWIM8, RELCH, TNS2, NXF3, WWOX, ZNF853, FOXP2, SALL4, LCOR, NIPA1, COCH, KCNK15, LY6G6E, PPP2R5A, SOCS3, SLC37A3, NDRG4, UMAD1, ZZEF1,
OCC1, EIF2AK3, CCDC92, ZKSCAN8, ZBED8L, INPPL1, PREX2, DOCK7, SUSD3, TOP3A, GUCY1A1, DLG2, ZNF827, LATS2, MRPL57, CCDC88A, JUP, ANXA2R, TAL2, PARP6, COL6A5, ZSWIM6, DBN1, AP4B1, CAB39L,
PRRC2B, MRPS31, WIPF1, GSC, ASNSD1, GP2, TUBGCP6, RIN3, FSBP, ZSCAN25, SELENOH, SMC2, EXOC5, MITF, MKRN1, ANKRD6, CTNNB1, PPP1R12C, C4orf36, SAMD14, C2CD2L, OGT, VPS50, PARG, MIDEAS,
HHIP, ZNF292, SETD5, RAB18, ZBTB45, SCN1A, LRTOMT, H2AC20, NSG2, CBX6, RNF138, GAS7, UACA, NRDE2, COL15A1, RAD51B, ELMOD3, NFKBIL1, ADSS2, REV3L, SOS1, BLZF1, SCP2, ULK2, CENPP,
MTHFD2L, ZNF18, SLC46A3, CWF19L2, TRIP12, DBP, IPMK, CFAP96, CFAP54, CHCHD10, IL33R, CCDC9B, CLPB, GNB2, RBM47, ABCF3, DHX40, GEMIN2, SLC36A2, FYB2, PSME4, DENND5A, SCNM1, SEC62, RGSL1,
PUS7L, PTGR1, FRMPD2, KDM2B, BRCA1, POLM, ABHD4, NLGN1, CXCR5, GPT2, FILIP1, SBDS, NPRL2, USP39, SP8, ACYP2, MEIS2, PAPPA, GRN, ASTN2, SYCE1L, TBX21, PIGC, USP5, CYSTM1,
SYT6, MESP2, HPS6, DLGAP3, MRPL15, SART3, GPR21, ZNF793, GPR137B, NFAT5, MED9, CARF, LGR4, PDIA4, LEFTY2, TTC13, MELTF, PERP, ZFP62, LIMS1, F11R, TPM1, ZNF331, ITGA5, GJC1,
LCORL, PRKAG1, GPC6, MAPKAPK3, ANKRD26, HSPBP1, SEL1L3, UBB, BAHCC1, TRMT44, ZNF527, LPAR1, PPP1R35, DHODH, CDK5, GLCCI1, THADA, LSM10, CCDC77, HYPK, ATF7IP2, SLC35A5, ELOVL6, GRIA3, TOMM6,
DCAF1, IL4I1, CEP76, TNFRSF9, PITPNA, CEP192, SCAF1, FAM167A, C1QTNF6, WASF2, MCCC2, ARID5B, SNRPN, TRIP10, TMEM248, UBAP2, PARD3B, CLTC, SETD2, RPL9, PES1, NOLC1, NPFFR2, GFPT2, IL4,
DPYSL3, NRG4, RAB38, AJUBA, AIMP1, AKAP13, WNK2, PPIB, RCBTB2, BTRC, DLX2, EPHB1, ARL6IP1, BRWD1, MDK, FER, EMB, SMG7, ASF1B, DOHH, DKKL1, IER3, FAM120AOS, POGLUT3, LIN28B,
SRR, NR3C2, UBR3, UGP2, PHF3, SLC2A8, C1orf21, TMEM115, NACA, FAM20B, UBOX5, NAGK, WDR91, AACS, SPINK4, KIAA1217, CCDC174, LDLRAD4, DLST, WRAP53, CP, PTPRE, AASDH, RNF168, BCL2L15,
NHSL3, TRAPPC2B, YPEL5, ZNF343, CALB1, CUZD1, GMNC, EVI5, GFM1, UBTD2, HS3ST3B1, TLE6, CABCOCO1, TIAM1, EIF4EBP3, GALM, THRAP3, SMYD5, HAS3, INIP, PPP1R13L, SFR1, UGT1A6, SOD2, ZNF444,
JAGN1, HYAL3, LRRC41, BMAL1, COMMD1, SLC24A2, RAD50, CHD7, SFT2D3, OR10P1, COL13A1, AZIN1, PPHLN1, CFAP70, HIVEP3, NCBP2L, ZNF155, HEATR5B, RABGAP1L, CLCNKA, USP14, POU2F1, GCLM, OSBPL9, DBT,
RNGTT, OCSTAMP, UBAC2, NUP62, EDNRB, MAP2K1, LIFR, NODAL, SP4, SORCS1, AUP1, DPF1, ZMYND8, GNAL, SMAD6, CYB5B, ARHGEF10L, DCAF8, SERTM2, ZSCAN18, FAM151A, ACE2, ZBTB8B, NEUROG1, USP54,
RPL7, CBR4, NPHP3, TRAJ48, SLC25A13, FDFT1, NDUFV3, GTF3C2, CCDC63, RSRC2, XKR5, AP4S1, APH1A, PXMP2, MSMB, ZNF580, CA11, DCTN5, CHCHD3, POLRMT, RAB17, SNUPN, GFI1B, SEC22C, EPB41L3,
STPG3, MARK3, CCDC142, TRIM31, ADTRP, MYO3B, ERICH2, DUSP1, TEAD2, DDX11, SLC33A1, WDFY2, PPRC1, EIF2B1, SLC4A8, GON7, EPHA2, LACTB, NHSL1, ERAP1, PRPF40B, PKIB, GDAP1, KLRG1, FBXO11,
CCDC32, DPP9, IFT46, USF3, TPD52L2, FARP1, RRM2, PCNX2, TMEM138, USP46, SLITRK4, CADM2, CRMP1, DNAJC30, ZC3H6, ZNF101, TBCE, BPGM, ENO1, AOPEP, HSBP1, NRXN3, PGK1, BAG1, NUCKS1,
GOLGA8A, MMACHC, IFI30, ZNRF1, GLRX, GMPR, GTF2IRD1, HSPB8, ACOX2, SMAP2, CEP57, ZNF562, OAS1, NASP, GPRIN3, DDX23, SMARCE1, GATA3, CDCA3, LCE3A, VAPA, CNN2, MMP15, LCE2A, ZNF189,
DNAH2, APOL3, COX6C, SLC6A12, ZNF286A, CXCL17, SPRY1, TMPRSS13, KIFC3, MYL12B, GNG3, NFE2L2, ANGPT4, SERINC3, FAM76B, SLC39A7, GAS2L1, DLGAP4, CDKL3, LRRCC1, FBLN2, PRDM1
